Organism: Homo sapiens
Source: GTRD 20.06 (part 10 of 12)
Method: at least one ChIP-seq meta-cluster of the factor in the promoter, -1000 to +100 bp from the transcription start site

Bound genes, continued:
NFKBIE NFKBIL1 NFKBIZ NFRKB NFS1 NFU1 NFX1 NFXL1 NFYA NFYB NFYC NGB NGDN NGEF NGF NGF-AS1 NGFR NGFR-AS1 NGLY1 NGRN NHEJ1 NHERF1 NHERF2 NHLH2 NHLRC1
NHLRC2 NHLRC3 NHLRC4 NHP2 NHS NHSL1 NHSL2 NHSL3 NIBAN1 NIBAN2 NIBAN3 NICN1 NICOL1 NID1 NID2 NIF3L1 NIFK NIFK-AS1 NIFKP1 NIFKP2 NIFKP4 NIFKP5 NIFKP7 NIM1K NIN
NINJ1 NINJ2 NINJ2-AS1 NINL NIP7 NIPA1 NIPA2 NIPAL1 NIPAL2 NIPAL3 NIPAL4 NIPBL NIPSNAP1 NIPSNAP2 NIPSNAP3A NIPSNAP3B NISCH NIT1 NIT2 NKAIN1 NKAIN2 NKAIN3 NKAIN4 NKAP NKAPD1
NKAPL NKAPP1 NKD1 NKD2 NKG7 NKILA NKIRAS1 NKIRAS2 NKPD1 NKRF NKTR NKX1-1 NKX1-2 NKX2-1 NKX2-2 NKX2-3 NKX2-4 NKX2-5 NKX2-6 NKX2-8 NKX3-1 NKX6-1 NKX6-2 NKX6-3 NLE1
NLGN1 NLGN1-AS1 NLGN2 NLGN3 NLGN4X NLGN4Y NLK NLN NLRC3 NLRC4 NLRC5 NLRP1 NLRP12 NLRP14 NLRP2 NLRP3 NLRP6 NLRP7 NLRX1 NMB NMBR NMD3 NME1 NME1-NME2 NME2
NME2P2 NME3 NME4 NME5 NME6 NME7 NME9 NMI NMNAT1 NMNAT2 NMNAT3 NMRAL1 NMRK1 NMRK2 NMT1 NMT2 NMU NMUR1 NNAT NNMT NNT NOA1 NOAZFP NOB1 NOBOX
NOC2L NOC2LP1 NOC3L NOC4L NOCT NOD1 NOD2 NODAL NOG NOL10 NOL11 NOL12 NOL3 NOL4 NOL4L NOL4L-AS1 NOL4L-DT NOL6 NOL7 NOL8 NOL8P1 NOL9 NOLC1 NOM1 NOMO1
NOMO2 NOMO3 NONO NOP10 NOP14 NOP16 NOP2 NOP35P1 NOP53 NOP56 NOP58 NOP9 NOPCHAP1 NORAD NOS1 NOS1AP NOS2P4 NOS3 NOSIP NOSTRIN NOTCH1 NOTCH2 NOTCH2NLA NOTCH2P1 NOTCH3
NOTCH4 NOTO NOTUM NOVA1 NOVA1-DT NOVA2 NOX3 NOX4 NOX5 NOXA1 NOXO1 NPAP1 NPAP1P4 NPAS1 NPAS2 NPAS3 NPAS4 NPAT NPB NPBWR2 NPC1 NPC1L1 NPC2 NPDC1 NPEPPS
NPEPPSP1 NPFFR1 NPFFR2 NPHP1 NPHP3 NPHP3-ACAD11 NPHP3-AS1 NPHP4 NPHS1 NPHS2 NPIPB14P NPIPB2 NPL NPLOC4 NPM1 NPM1P23 NPM1P39 NPM1P40 NPM2 NPM3 NPNT NPPA NPPA-AS1 NPPB NPPC
NPR1 NPR2 NPR3 NPRL2 NPRL3 NPSR1-AS1 NPTN NPTX1 NPTX2 NPTXR NPW NPY NPY1R NPY2R NPY5R NPY6R NQO1 NQO1-DT NQO2 NQO2-AS1 NR0B1 NR0B2 NR1D1 NR1D2 NR1H2
NR1H3 NR1H4 NR1I2 NR1I3 NR2C1 NR2C2 NR2C2AP NR2E1 NR2E3 NR2F1 NR2F1-AS1 NR2F2 NR2F2-AS1 NR2F6 NR3C1 NR3C2 NR4A1 NR4A1AS NR4A2 NR4A3 NR5A1 NR5A2 NR6A1 NRARP NRAS
NRAV NRBF2 NRBP1 NRBP2 NRCAM NRDC NRDE2 NREP NREPP2 NRF1 NRG1 NRG2 NRG3 NRG4 NRGN NRIP1 NRIP2 NRIP3 NRIP3-DT NRK NRL NRM NRN1 NRN1L NRP1
NRP2 NRROS NRSN1 NRSN2 NRSN2-AS1 NRTN NRXN1 NRXN1-DT NRXN2 NRXN3 NSA2 NSD1 NSD2 NSD3 NSDHL NSFL1C NSG1 NSG2 NSL1 NSMAF NSMCE1 NSMCE1-DT NSMCE2 NSMCE4A NSMF
NSRP1 NSRP1P1 NSUN2 NSUN3 NSUN4 NSUN5 NSUN5P1 NSUN5P2 NSUN6 NSUN7 NT5C NT5C1A NT5C1B NT5C2 NT5C3A NT5C3AP1 NT5C3B NT5DC1 NT5DC2 NT5DC3 NT5DC4 NT5E NT5M NTAN1 NTAN1P2
NTAQ1 NTF3 NTF4 NTHL1 NTM NTMT1 NTN1 NTN3 NTN4 NTN5 NTNG1 NTNG2 NTPCR NTRAS NTRK1 NTRK2 NTRK3 NTS NTSR1 NTSR2 NUAK1 NUAK2 NUB1 NUBP1 NUBP2
NUBPL NUCB1 NUCB1-AS1 NUCB2 NUCKS1 NUCKS1P1 NUCLEOLIN NUDC NUDCD1 NUDCD2 NUDCD3 NUDT1 NUDT10 NUDT11 NUDT12 NUDT13 NUDT14 NUDT15 NUDT16 NUDT16-DT NUDT16L1 NUDT16L2P NUDT17 NUDT18 NUDT19
NUDT19P4 NUDT19P5 NUDT19P6 NUDT2 NUDT21 NUDT22 NUDT3 NUDT4 NUDT5 NUDT6 NUDT7 NUDT8 NUDT9 NUF2 NUFIP1 NUFIP2 NUMA1 NUMA1-AS1 NUMBL NUP107 NUP133 NUP153 NUP155 NUP160 NUP188
NUP205 NUP210 NUP210L NUP210P1 NUP214 NUP35 NUP37 NUP42 NUP43 NUP50 NUP50-DT NUP54 NUP58 NUP62 NUP62CL NUP85 NUP88 NUP93 NUP93-DT NUP98 NUPR1 NUPR2 NUS1 NUSAP1 NUTF2
NUTF2P6 NUTM1 NUTM2A-AS1 NUTM2B-AS1 NVL NWD1 NWD2 NXF1 NXF3 NXN NXNL1 NXNL2 NXPE1 NXPE2 NXPE3 NXPH1 NXPH2 NXPH3 NXPH4 NXT1 NXT2 NYAP1 NYAP2 NYNRIN NYX
OAF OARD1 OAS1 OAS2 OAS3 OASL OASL2P OAT OAZ1 OAZ2 OAZ3 OBI1 OBI1-AS1 OBSCN OBSCN-AS1 OBSL1 OCA2 OCEL1 OCIAD1 OCIAD2 OCLN OCRL OCSTAMP ODAD1 ODAD2
ODAD3 ODAD4 ODAM ODC1 ODF2 ODF2-AS1 ODF2L ODR4 OFD1 OFD1P17 OGA OGDH OGDHL OGFOD1 OGFOD2 OGFOD3 OGFR OGFR-AS1 OGFRL1 OGG1 OGN OGT OIP5 OIP5-AS1 OLA1
OLA1P2 OLAH OLFM1 OLFM2 OLFM3 OLFML2A OLFML2B OLFML3 OLIG1 OLIG2 OLIG3 OLMALINC OLR1 OMA1 OMD OMP ONECUT1 ONECUT2 ONECUT3 OOEP OOEP-AS1 OOSP2 OOSP4B OPA1 OPA3
OPCML OPCML-IT1 OPHN1 OPLAH OPN1LW OPN1SW OPN3 OPN5 OPRD1 OPRK1 OPRL1 OPRM1 OPRPN OPTC OPTN OR10AA1P OR10AD1 OR10AE3P OR10AH1P OR10G3 OR10G6 OR10G7 OR10H1 OR10J6P OR10P1
OR10Q1 OR10Y1P OR11L1 OR13C9 OR13G1 OR13K1P OR14C36 OR14I1 OR14J1 OR14L1 OR1AB1P OR1E2 OR1F2P OR1J1 OR1N2 OR1P1 OR1X1P OR1X5P OR2A14 OR2AJ1 OR2AT2P OR2B2 OR2G1P OR2G2 OR2H1
OR2H4P OR2I1 OR2J3 OR2J4P OR2L2 OR2L9P OR2M2 OR2Q1P OR2S2 OR2T33 OR2T4 OR2U1P OR2V1 OR2V2 OR2W1-AS1 OR2W5P OR3B1P OR4B1 OR4C45 OR4D5 OR4F13P OR4F15 OR4F6 OR4K16P OR4K3
OR4N1P OR4P4 OR4X2 OR51A2 OR51C1 OR51C4P OR51E1 OR51F4P OR51R1P OR52B2 OR52B4 OR52H2P OR52I1 OR52J2P OR52K2 OR52V1P OR56A1 OR56B3P OR5AK1P OR5AP1P OR5AZ1P OR5B15P OR5B2 OR5BL1P OR5BS1
OR5C1 OR5D3 OR5F1 OR5H4P OR5J7P OR5M1 OR5M8 OR6B2 OR6C74 OR6F1 OR6J1 OR6K2 OR6K4P OR6M2P OR6M3P OR6Q1 OR7A17 OR7A1P OR7A5 OR7C1 OR7E14P OR7E156P OR7E47P OR7G3 OR7H1P
OR7M1P OR8B12 OR8B6P OR8D1 OR8F1P OR8G3 OR8H2 OR8J2 OR9G1 ORAI1 ORAI2 ORAI3 ORC1 ORC2 ORC3 ORC4 ORC5 ORC6 ORMDL1 ORMDL2 ORMDL3 OS9 OSBP OSBP2 OSBPL10
OSBPL10-AS1 OSBPL11 OSBPL1A OSBPL3 OSBPL5 OSBPL6 OSBPL7 OSBPL8 OSBPL9 OSCAR OSCP1 OSER1 OSER1-DT OSGEP OSGEPL1 OSGEPL1-AS1 OSGIN1 OSGIN2 OSM OSMR OSR1 OSR2 OST4 OSTC OSTCP1
OSTCP2 OSTF1 OSTM1 OSTM1-AS1 OTOF OTOG OTOGL OTOP1 OTOP1P1 OTOP2 OTOP3 OTOR OTOS OTP OTUB1 OTUB2 OTUD1 OTUD3 OTUD4 OTUD5 OTUD6B OTUD6B-AS1 OTUD7A OTUD7B OTULIN
OTULIN-DT OTULINL OTX1 OTX2 OTX2-AS1 OVAAL OVCA2 OVCH1 OVGP1 OVOL1 OVOL1-AS1 OVOL2 OVOL3 OVOS2P OXA1L OXA1L-DT OXCT1 OXCT2 OXCT2P1 OXER1 OXGR1 OXLD1 OXNAD1 OXR1 OXSM
OXSR1 OXT OXTR P2RX1 P2RX2 P2RX4 P2RX5 P2RX5-TAX1BP3 P2RX6 P2RX7 P2RY1 P2RY10 P2RY11 P2RY12 P2RY13 P2RY14 P2RY2 P2RY6 P2RY8 P3H1 P3H2 P3H2-AS1 P3H3 P3H4 P3R3URF
P3R3URF-PIK3R3 P4HA1 P4HA2 P4HA2-AS1 P4HA3 P4HA3-AS1 P4HB P4HTM PA2G4 PAAF1 PABIR1 PABIR2 PABIR3 PABPC1 PABPC1L PABPC4 PABPC4-AS1 PABPC4L PABPC5 PABPN1 PABPN1L PACC1 PACRG PACRG-AS1 PACRG-AS3
PACRGL PACS1 PACS2 PACSIN1 PACSIN2 PACSIN3 PADI1 PADI2 PADI4 PADI6 PAEP PAF1 PAFAH1B1 PAFAH1B2 PAFAH1B2P2 PAFAH1B3 PAFAH2 PAG1 PAGE1 PAGE3 PAGE4P1 PAGR1 PAH PAICS PAIP1
PAIP2 PAIP2B PAK1 PAK1IP1 PAK2 PAK3 PAK4 PAK5 PAK6-AS1 PALB2 PALD1 PALLD PALM PALM2 PALM2AKAP2 PALM3 PALMD PALS1 PALS2 PAM PAM16 PAMR1 PAN2 PAN3 PANK1
PANK1-AS1 PANK2 PANK3 PANK3P1 PANK4 PANO1 PANX1 PANX2 PANX3 PAOX PAPLN PAPOLA PAPOLB PAPOLG PAPPA PAPSS1 PAPSS2 PAQR3 PAQR4 PAQR5 PAQR5-DT PAQR6 PAQR7 PAQR8 PAQR9
PAQR9-AS1 PARAIL PARD3 PARD3B PARD6A PARD6B PARD6G PARD6G-AS1 PARG PARGP1 PARK7 PARL PARLP1 PARLP2 PARM1 PARN PARP1 PARP10 PARP11 PARP11-AS1 PARP12 PARP14 PARP15 PARP16 PARP1P1
PARP2 PARP3 PARP4 PARP6 PARP8 PARP9 PARPBP PARS2 PART1 PARVA PARVB PARVG PASD1 PASK PATE2 PATJ PATL1 PATL1-DT PATL2 PATZ1 PAWR PAWRP1 PAX1 PAX2 PAX3
PAX4 PAX5 PAX6 PAX7 PAX8 PAX8-AS1 PAX9 PAXBP1 PAXBP1-AS1 PAXIP1 PAXIP1-DT PBDC1 PBK PBLD PBRM1 PBX1 PBX2 PBX3 PBX4 PBXIP1 PC PCA3 PCAT19 PCAT5 PCAT7
PCBD1 PCBD2 PCBP1 PCBP1-AS1 PCBP2 PCBP2-OT1 PCBP3 PCBP4 PCCA PCCB PCDH1 PCDH10 PCDH10-DT PCDH12 PCDH15 PCDH17 PCDH18 PCDH19 PCDH20 PCDH7 PCDH8 PCDH9 PCDHA11 PCDHA12 PCDHA13
PCDHA2 PCDHA4 PCDHA7 PCDHA8 PCDHAC1 PCDHAC2 PCDHB1-AS1 PCDHB10 PCDHB12 PCDHB14 PCDHB15 PCDHB17P PCDHB2 PCDHB3 PCDHB6 PCDHB8 PCDHB9 PCDHGA10 PCDHGA11 PCDHGA12 PCDHGA2 PCDHGA3 PCDHGA4 PCDHGA5 PCDHGA6
PCDHGA8 PCDHGA9 PCDHGB1 PCDHGB2 PCDHGB3 PCDHGB4 PCDHGB5 PCDHGB6 PCDHGB7 PCDHGB8P PCDHGC3 PCDHGC4 PCDHGC5 PCED1A PCED1B PCED1B-AS1 PCED1CP PCF11 PCGF1 PCGF2 PCGF3 PCGF3-AS1 PCGF3-AS2 PCGF5 PCGF6
PCID2 PCIF1 PCK1 PCK2 PCLAF PCLO PCM1 PCMT1 PCMTD1 PCMTD2 PCNA PCNAP4 PCNP PCNPP2 PCNT PCNX1 PCNX2 PCNX3 PCNX4 PCNX4-DT PCOLCE PCOLCE-AS1 PCOLCE2 PCOTH PCP2
PCP4 PCP4L1 PCSK1 PCSK1N PCSK2 PCSK4 PCSK5 PCSK6 PCSK6-AS1 PCSK7 PCSK9 PCTP PCYOX1 PCYOX1L PCYT1A PCYT1B PCYT2 PDAP1 PDCD1 PDCD10 PDCD11 PDCD1LG2 PDCD2 PDCD2L PDCD2P1
PDCD4 PDCD5 PDCD6 PDCD6IP PDCD6IPP1 PDCD6IPP2 PDCD7 PDCL PDCL2 PDCL3 PDE11A PDE1A PDE1B PDE1C PDE2A PDE2A-AS1 PDE3A PDE3B PDE4A PDE4B PDE4C PDE4D PDE4D-AS1 PDE4DIP PDE4DIPP6
PDE5A PDE6A PDE6B PDE6C PDE6D PDE6G PDE7A PDE7B PDE7B-AS1 PDE8A PDE8B PDE9A PDF PDGFA PDGFA-DT PDGFB PDGFC PDGFD PDGFRA PDGFRB PDGFRL PDHA1 PDHA1P1 PDHA2 PDHB
PDHX PDIA2 PDIA3 PDIA4 PDIA5 PDIA6 PDIK1L PDK1 PDK2 PDK3 PDK4 PDLIM1 PDLIM1P4 PDLIM2 PDLIM3 PDLIM4 PDLIM5 PDLIM7 PDP1 PDP2 PDPK1 PDPN PDPR PDPR2P PDRG1
PDS5A PDS5B PDSS1 PDSS2 PDX1 PDXDC1 PDXDC2P PDXDC2P-NPIPB14P PDXK PDXP PDXP-DT PDYN PDZD11 PDZD2 PDZD4 PDZD7 PDZD8 PDZD9 PDZK1 PDZK1IP1 PDZPH1P PDZRN3 PDZRN4 PEA15 PEAK1
PEAK3 PEAR1 PEBP1 PEBP4 PEBP4-AS1 PECAM1 PECR PEDS1 PEDS1-UBE2V1 PEF1 PEG10 PEG13 PEG3 PELATON PELI1 PELI2 PELI3 PELO PELO-AS1 PELP1 PELP1-DT PEMT PENK PENK-AS1 PEPD
PER1 PER2 PER3 PERM1 PERP PES1 PES1P1 PES1P2 PET100 PEX1 PEX10 PEX11A PEX11B PEX11G PEX12 PEX13 PEX14 PEX16 PEX19 PEX2 PEX26 PEX3 PEX39 PEX5 PEX5L
PEX6 PEX7 PF4 PFAS PFDN1 PFDN1P2 PFDN2 PFDN4 PFDN4P1 PFDN5 PFDN6 PFKFB2 PFKFB3 PFKFB3-AS1 PFKFB4 PFKL PFKM PFKP PFKP-DT PFN1 PFN2 PFN3 PFN4 PGA3 PGA5
PGAM1 PGAM1P11 PGAM2 PGAM4 PGAM5 PGAP1 PGAP2 PGAP3 PGAP4 PGAP6 PGBD1 PGBD2 PGBD4 PGBD5 PGC PGCKA1 PGD PGF PGGHG PGGT1B PGK1 PGLS PGLS-DT PGLYRP1 PGLYRP2
PGLYRP3 PGLYRP4 PGM1 PGM2 PGM2L1 PGM3 PGM5 PGM5P2 PGM5P3-AS1 PGP PGPEP1 PGPEP1L PGR PGRMC1 PGRMC2 PGS1 PHACTR1 PHACTR2 PHACTR2-AS1 PHACTR2P1 PHACTR3 PHACTR3-AS1 PHACTR4 PHAF1 PHAX
PHB1 PHB2 PHC1 PHC2 PHC3 PHETA1 PHETA2 PHEX PHEX-AS1 PHF1 PHF10 PHF11 PHF12 PHF13 PHF14 PHF19 PHF2 PHF20 PHF20L1 PHF21A PHF21B PHF23 PHF24 PHF3 PHF5A
PHF6 PHF7 PHF8 PHGDH PHGR1 PHIP PHKA1 PHKA2 PHKB PHKG1 PHKG2 PHLDA1 PHLDA1-AS1 PHLDA2 PHLDA3 PHLDB1 PHLDB2 PHLDB3 PHLPP1 PHLPP2 PHOSPHO1 PHOSPHO2 PHOX2A PHOX2B PHOX2B-AS1
PHPT1 PHRF1 PHTF1 PHTF2 PHYH PHYHD1 PHYHIP PHYHIPL PHYKPL PI15 PI16 PI3 PI4K2A PI4K2B PI4KA PI4KB PIANP PIAS1 PIAS2 PIAS3 PIAS4 PIBF1 PICALM PICART1 PICK1
PICSAR PID1 PIDD1 PIERCE1 PIERCE2 PIEZO1 PIEZO1-AS1 PIEZO2 PIF1 PIGA PIGB PIGBOS1 PIGC PIGF PIGG PIGH PIGK PIGL PIGM PIGN PIGO PIGO-AS1 PIGP PIGQ PIGR
PIGS PIGT PIGU PIGV PIGW PIGX PIGZ PIH1D1 PIH1D2 PIK3AP1 PIK3C2A PIK3C2B PIK3C2G PIK3C3 PIK3CA PIK3CA-DT PIK3CB PIK3CD PIK3CD-AS1 PIK3CD-AS2 PIK3CDP1 PIK3CG PIK3IP1 PIK3R1 PIK3R2
PIK3R3 PIK3R4 PIK3R5 PIK3R5-DT PIK3R6 PIKFYVE PILRA PILRB PIM1 PIM2 PIM3 PIMREG PIN1 PIN1-DT PIN4 PINK1 PINLYP PINX1 PIP4K2A PIP4K2B PIP4K2C PIP4P1 PIP4P2 PIP5K1A PIP5K1B
PIP5K1C PIP5KL1 PIPOX PIR PIRAT1 PISD PISRT1 PITHD1 PITPNA PITPNA-AS1 PITPNB PITPNC1 PITPNM1 PITPNM2 PITPNM2-AS1 PITPNM3 PITRM1 PITRM1-AS1 PITX1 PITX1-AS1 PITX2 PITX3 PIWIL1 PIWIL2 PIWIL3
PIWIL4 PIWIL4-AS1 PJA1 PJA2 PJVK PKD1 PKD1-AS1 PKD1L1 PKD1L2 PKD1P3 PKD1P6 PKD2 PKD2L2 PKDCC PKDREJ PKHD1 PKHD1L1 PKIA PKIB PKIG PKM PKMYT1 PKN1 PKN2 PKN3
PKNOX1 PKNOX2 PKNOX2-DT PKP1 PKP2 PKP3 PKP4 PKP4-AS1 PLA1A PLA2G10P1 PLA2G12A PLA2G15 PLA2G1B PLA2G2C PLA2G2E PLA2G4A PLA2G4B PLA2G4C PLA2G4C-AS1 PLA2G4D PLA2G4E PLA2G4E-AS1 PLA2G4F PLA2G5 PLA2G6
PLA2G7 PLA2R1 PLAA PLAAT1 PLAAT3 PLAAT4 PLAAT5 PLAC8 PLAC9 PLAC9P1 PLAG1 PLAG1P1 PLAGL1 PLAGL2 PLAT PLAU PLAUR PLB1 PLBD1 PLBD1-AS1 PLBD2 PLCB1-IT1 PLCB2 PLCB3 PLCB4
PLCD1 PLCD3 PLCD4 PLCE1 PLCE1-AS1 PLCG1 PLCG1-AS1 PLCH1 PLCH2 PLCL1 PLCL2 PLCXD1 PLCXD2 PLCZ1 PLD1 PLD2 PLD3 PLD4 PLD5 PLD6 PLEC PLEK PLEK2 PLEKHA1 PLEKHA2
PLEKHA3 PLEKHA4 PLEKHA5 PLEKHA6 PLEKHA7 PLEKHA8 PLEKHA8P1 PLEKHB1 PLEKHB2 PLEKHB2P1 PLEKHD1 PLEKHF1 PLEKHF2 PLEKHG1 PLEKHG2 PLEKHG3 PLEKHG4 PLEKHG4B PLEKHG5 PLEKHG6 PLEKHH1 PLEKHH2 PLEKHH3 PLEKHJ1 PLEKHM1
PLEKHM1P1 PLEKHM2 PLEKHM3 PLEKHN1 PLEKHO1 PLEKHO2 PLGRKT PLIN1 PLIN2 PLIN3 PLIN4 PLIN5 PLK1 PLK2 PLK3 PLK4 PLK5 PLLP PLOD1 PLOD2 PLOD3 PLP1 PLP2 PLPBP PLPP1
PLPP2 PLPP3 PLPP4 PLPP5 PLPP6 PLPP7 PLPPR1 PLPPR2 PLPPR3 PLPPR5 PLPPR5-AS1 PLRG1 PLS1 PLS3 PLSCR1 PLSCR2 PLSCR3 PLSCR4 PLTP PLVAP PLXDC1 PLXDC2 PLXNA1 PLXNA2 PLXNA3
PLXNA4 PLXNB1 PLXNB2 PLXNB3 PLXNC1 PLXNC1-AS1 PLXND1 PM20D1 PM20D2 PMAIP1 PMEL PMEPA1 PMF1 PMF1-BGLAP PMFBP1 PML PMM1 PMP22 PMPCA PMPCB PMS1 PMS2 PMS2CL PMS2P1 PMS2P2
PMS2P3 PMS2P4 PMS2P7 PMVK PNCK PNISR PNKD PNKP PNLDC1 PNLIPRP1 PNLIPRP2 PNLIPRP3 PNMA1 PNMA2 PNMA3 PNMA5 PNMA8A PNMA8B PNMA8C PNMT PNN PNN-AS1 PNO1 PNP PNPLA1
PNPLA2 PNPLA3 PNPLA4 PNPLA5 PNPLA6 PNPLA7 PNPLA8 PNPO PNPT1 PNRC1 PNRC1-DT PNRC2 POC1A POC5 PODN PODNL1 PODXL PODXL2 POFUT1 POFUT2 POFUT3 POFUT4 POGK POGLUT1 POGLUT2
POGLUT3 POGZ POLA1 POLA2 POLB POLD1 POLD2 POLD3 POLD4 POLDIP2 POLDIP3 POLE POLE2 POLE3 POLE4 POLE4P1 POLG POLG-DT POLG2 POLH POLI POLK POLL POLM POLN
POLQ POLR1A POLR1B POLR1C POLR1E POLR1F POLR1G POLR1H POLR1HASP POLR2B POLR2C POLR2D POLR2E POLR2F POLR2F-AS1 POLR2G POLR2H POLR2I POLR2J POLR2J2 POLR2J2-UPK3BL1 POLR2J3-UPK3BL2 POLR2J4 POLR2K POLR2L
POLR2LP1 POLR2M POLR3A POLR3B POLR3C POLR3D POLR3DP1 POLR3E POLR3F POLR3G POLR3GL POLR3H POLR3K POLRMT POLRMTP1 POLRMTP2 POM121 POM121C POM121L12 POM121L13P POM121L2 POM121L3P POMC POMGNT1 POMGNT2
POMK POMP POMT1 POMT2 POMZP3 PON1 PON2 PON3 POP1 POP4 POP5 POP7 POPDC1 POPDC1-AS1 POPDC2 POPDC3 POR PORCN PORCN-DT POSTN POT1 POTEA POTEC POTEE POTEG
POTEH POU2AF1 POU2AF2 POU2AF3 POU2F1 POU2F2 POU2F3 POU2F3-AS1 POU3F1 POU3F2 POU3F3 POU4F1 POU4F2 POU4F3 POU5F1 POU5F1P3 POU5F1P4 POU5F2 POU6F1 POU6F2 PP12613 PP2D1 PPA1 PPA2 PPAN
PPAN-P2RY11 PPARA PPARD PPARG PPARGC1A PPARGC1B PPAT PPATP1 PPBP PPBPP1 PPBPP2 PPCDC PPCS PPDPF PPDPFL PPEF1 PPFIA1 PPFIA1P1 PPFIA2 PPFIA3 PPFIA4 PPFIBP1 PPFIBP2 PPHLN1 PPIA
PPIAP41 PPIAP51 PPIAP56 PPIAP63 PPIAP64 PPIAP68 PPIAP88 PPIB PPIC PPID PPIE PPIEL PPIF PPIG PPIH PPIL1 PPIL2 PPIL3 PPIL4 PPIL6 PPIP5K2 PPL PPM1A PPM1B PPM1D
PPM1E PPM1F PPM1G PPM1H PPM1J PPM1K PPM1K-DT PPM1L PPM1M PPM1N PPME1 PPOX PPP1CA PPP1CB PPP1CC PPP1R10 PPP1R11 PPP1R12A PPP1R12A-AS1 PPP1R12B PPP1R12C PPP1R13B PPP1R13B-DT PPP1R13L PPP1R14A
PPP1R14B PPP1R14B-AS1 PPP1R14C PPP1R15A PPP1R15B PPP1R16A PPP1R16B PPP1R17 PPP1R18 PPP1R1A PPP1R1AP1 PPP1R1B PPP1R1C PPP1R2 PPP1R21 PPP1R26 PPP1R26-AS1 PPP1R26P1 PPP1R27 PPP1R2B PPP1R2C PPP1R35 PPP1R35-AS1 PPP1R36 PPP1R37
PPP1R3A PPP1R3B PPP1R3B-AS1 PPP1R3C PPP1R3D PPP1R3E PPP1R3F PPP1R3G PPP1R42 PPP1R7 PPP1R8 PPP1R9A PPP1R9B PPP2CA PPP2CB PPP2R1A PPP2R1B PPP2R2A PPP2R2B PPP2R2C PPP2R2D PPP2R3A PPP2R3B PPP2R3C PPP2R5A
PPP2R5B PPP2R5C PPP2R5CP PPP2R5D PPP2R5E PPP3CA PPP3CA-DT PPP3CB PPP3CB-AS1 PPP3CC PPP3R1 PPP3R2 PPP4C PPP4R1 PPP4R2 PPP4R2P3 PPP4R2P5 PPP4R3A PPP4R3B PPP4R3B-DT PPP4R4 PPP5C PPP5D1P PPP6C PPP6R1
PPP6R2 PPP6R3 PPRC1 PPT1 PPT2 PPT2-EGFL8 PPTC7 PPWD1 PPY PQBP1 PRAC2 PRADC1 PRADX PRAF2 PRAG1 PRAM1 PRAME PRAME-AS PRAMEF19 PRAMEF31P PRAMENP PRANCR PRAP1 PRB4 PRC1
PRC1-AS1 PRCC PRCD PRCP PRCPP1 PRDM1 PRDM10 PRDM10-DT PRDM11 PRDM12 PRDM13 PRDM14 PRDM15 PRDM16 PRDM16-DT PRDM2 PRDM4 PRDM5 PRDM6 PRDM6-AS1 PRDM7 PRDM8 PRDM8-AS1 PRDM9 PRDX1
PRDX2 PRDX3 PRDX4 PRDX5 PRDX6 PRDX6-AS1 PREB PRECSIT PRELID1 PRELID1P1 PRELID1P7 PRELID2 PRELID3A PRELID3B PRELID3BP5 PRELP PREP PREP-AS1 PREPL PREX1 PREX2 PRF1 PRG2 PRH1 PRH1-PRR4
PRICKLE1 PRICKLE2 PRICKLE2-AS3 PRICKLE2-DT PRICKLE3 PRICKLE4 PRIM1 PRIM2 PRIMA1 PRIMPOL PRKAA1 PRKAA2 PRKAB1 PRKAB1-AS1 PRKAB2 PRKACA PRKACB PRKACG PRKAG1 PRKAG2 PRKAG2-AS2 PRKAG3 PRKAR1A PRKAR1B PRKAR1B-AS1
PRKAR1B-AS2 PRKAR2A PRKAR2A-AS1 PRKAR2B PRKCA PRKCB PRKCD PRKCE PRKCG PRKCH PRKCH-AS1 PRKCH-AS2 PRKCI PRKCQ PRKCQ-AS1 PRKCSH PRKCZ PRKCZ-AS1 PRKCZ-DT PRKD1 PRKD2 PRKD3 PRKD3-DT PRKDC PRKG1
PRKG1-AS1 PRKG2 PRKN PRKRA PRKRIP1 PRKX PRKY PRLH PRLHR PRLR PRM1 PRM3 PRMT1 PRMT2 PRMT2IP PRMT3 PRMT5 PRMT5-DT PRMT6 PRMT7 PRMT8 PRMT9 PRNCR1 PRNP PRNT
PRO1804 PROC PROCA1 PROCR PRODH2 PRODHLP PROK1 PROK2 PROKR1 PROM1 PROM2 PROP1 PRORP PRORSD1P PROS1 PROSER1 PROSER2 PROSER2-AS1 PROSER3 PROX1 PROX1-AS1 PROX2 PROZ PRP4K PRPF18
PRPF19 PRPF3 PRPF31 PRPF38A PRPF38B PRPF39 PRPF39-DT PRPF4 PRPF40A PRPF40B PRPF6 PRPF8 PRPH PRPS1 PRPS2 PRPSAP1 PRPSAP2 PRR11 PRR12 PRR13 PRR14 PRR14L PRR15 PRR15L PRR16
PRR18 PRR19 PRR20A PRR20C PRR20G PRR22 PRR23A PRR23B PRR23C PRR23E PRR25 PRR27 PRR29 PRR29-AS1 PRR3 PRR35 PRR36 PRR4 PRR5 PRR5-ARHGAP8 PRR5L PRR7 PRRC1 PRRC2A PRRC2B
PRRC2C PRRG1 PRRG2 PRRG3 PRRG4 PRRT1 PRRT1B PRRT2 PRRT3 PRRT3-AS1 PRRT4 PRRX1 PRRX2 PRRX2-AS1 PRSS12 PRSS16 PRSS2 PRSS21 PRSS22 PRSS23 PRSS27 PRSS29P PRSS3 PRSS30P PRSS33
PRSS35 PRSS36 PRSS38 PRSS3P4 PRSS41 PRSS42P PRSS46P PRSS47P PRSS48 PRSS51 PRSS53 PRSS54 PRSS55 PRSS56 PRSS57 PRSS8 PRTFDC1 PRTG PRTN3 PRUNE1 PRUNE2 PRX PRXL2A PRXL2B PRXL2C
PSAP PSAPL1 PSAT1 PSAT1P3 PSCA PSD PSD2 PSD2-AS1 PSD3 PSD3-AS1 PSD4 PSEN1 PSEN2 PSENEN PSG11 PSG3 PSG4 PSG8 PSG8-AS1 PSIP1 PSKH1 PSKH2 PSMA1 PSMA2 PSMA3
PSMA3-AS1 PSMA4 PSMA5 PSMA5P1 PSMA6 PSMA7 PSMA8 PSMB1 PSMB10 PSMB11 PSMB2 PSMB3 PSMB3P1 PSMB4 PSMB5 PSMB6 PSMB7 PSMB8 PSMB8-AS1 PSMB9 PSMC1 PSMC1P4 PSMC1P9 PSMC2 PSMC3
PSMC3IP PSMC4 PSMC5 PSMC6 PSMD1 PSMD10 PSMD11 PSMD12 PSMD13 PSMD14 PSMD14-DT PSMD2 PSMD2P1 PSMD3 PSMD4 PSMD5 PSMD6 PSMD7 PSMD7-DT PSMD8 PSMD8P1 PSMD9 PSME1 PSME2 PSME3
PSME3IP1 PSME4 PSMF1 PSMG1 PSMG2 PSMG3 PSMG3-AS1 PSMG4 PSORS1C1 PSORS1C2 PSPC1 PSPH PSPN PSRC1 PSTK PSTPIP1 PSTPIP2 PTAFR PTAR1 PTBP1 PTBP2 PTBP3 PTCD1 PTCD2 PTCD3
PTCH1 PTCH2 PTCHD1 PTCHD4 PTCRA PTDSS1 PTDSS2 PTEN PTENP1 PTENP1-AS PTER PTF1A PTGDR PTGDR2 PTGDS PTGER1 PTGER2 PTGER3 PTGER4 PTGER4P2-CDK2AP2P2 PTGES PTGES2 PTGES2-DT PTGES3 PTGES3L
PTGES3L-AARSD1 PTGES3P4 PTGES3P5 PTGFR PTGFRN PTGIR PTGIS PTGR1 PTGR2 PTGR3 PTGS1 PTGS2 PTH1R PTH2 PTH2R PTHLH PTK2 PTK2B PTK6 PTK7 PTMA PTMAP5 PTMS PTOV1 PTOV1-AS1
PTOV1P1 PTP4A1 PTP4A1P3 PTP4A2 PTP4A3 PTPA PTPDC1 PTPMT1 PTPN1 PTPN11 PTPN12 PTPN13 PTPN14 PTPN18 PTPN2 PTPN20 PTPN21 PTPN22 PTPN23 PTPN23-DT PTPN3 PTPN4 PTPN5 PTPN6 PTPN7
PTPN9 PTPRA PTPRB PTPRC PTPRCAP PTPRD PTPRD-AS1 PTPRD-DT PTPRE PTPRF PTPRG PTPRG-AS1 PTPRH PTPRJ PTPRK PTPRM PTPRN PTPRN2 PTPRO PTPRR PTPRS PTPRT PTPRT-DT PTPRU PTPRVP
PTPRZ1 PTRH1 PTRH2 PTRHD1 PTS PTTG1 PTTG1IP PTX3 PTX4 PUDP PUDPP3 PUF60 PUM1 PUM2 PUM3 PURA PURB PURG PUS1 PUS10 PUS3 PUS7 PUS7L PUSL1 PVALB
PVALEF PVR PVRIG PVT1 PWAR5 PWP1 PWP2 PWWP2A PWWP2B PWWP3A PXDC1 PXDN PXDNL PXK PXMP2 PXMP4 PXN PXN-AS1 PXT1 PXYLP1 PYCARD PYCARD-AS1 PYCR1 PYCR2 PYCR3
PYDC1 PYGB PYGL PYGM PYGO1 PYGO2 PYM1 PYROXD1 PYROXD2 PYURF PYY PYY2 PZP QARS1 QDPR QKI QNG1 QPCT QPCTL QPRT QRFP QRFPR QRICH1 QRICH2 QRSL1
QSER1 QSOX1 QSOX2 QTGAL QTMAN QTMAN-AS1 QTRT1 QTRT2 R3HCC1 R3HCC1L R3HDM1 R3HDM2 R3HDM2-DT R3HDM4 R3HDML R3HDML-AS1 RAB10 RAB11A RAB11AP1 RAB11B RAB11B-AS1 RAB11FIP1 RAB11FIP2 RAB11FIP3 RAB11FIP4
RAB11FIP5 RAB12 RAB13 RAB14 RAB15 RAB17 RAB17-DT RAB18 RAB19 RAB1A RAB1B RAB20 RAB21 RAB22A RAB23 RAB24 RAB25 RAB26 RAB27A RAB27B RAB28 RAB28P3 RAB29 RAB2A RAB2B
RAB30 RAB30-DT RAB31 RAB32 RAB33A RAB33B RAB33B-AS1 RAB34 RAB35 RAB35-AS1 RAB36 RAB37 RAB38 RAB39A RAB39B RAB3A RAB3B RAB3C RAB3D RAB3GAP1 RAB3GAP2 RAB3IL1 RAB3IP RAB3IP-DT RAB40A
RAB40AL RAB40B RAB40C RAB41 RAB42 RAB43 RAB44 RAB4A RAB4A-AS1 RAB4B RAB5A RAB5B RAB5C RAB5IF RAB6A RAB6B RAB6C RAB6C-AS1 RAB6D RAB7A RAB7B RAB8A RAB8B RAB9A RAB9B
RAB9BP1 RABAC1 RABEP1 RABEP2 RABEPK RABGAP1 RABGAP1L RABGAP1L-AS1 RABGAP1L-DT RABGEF1 RABGEF1P1 RABGGTA RABGGTB RABIF RABL2A RABL2B RABL3 RABL6 RAC1 RAC1P7 RAC2 RAC3 RACGAP1 RACK1 RAD1
RAD17 RAD18 RAD21 RAD21-AS1 RAD21L1 RAD23A RAD23B RAD23BP1 RAD50 RAD51 RAD51-AS1 RAD51AP1 RAD51AP2 RAD51B RAD51C RAD51D RAD52 RAD54B RAD54L RAD54L2 RAD9A RAD9B RADIL RADX RAE1
RAET1E RAET1E-AS1 RAET1G RAET1K RAET1L RAF1 RAG1 RAG2 RAI1 RAI1-AS1 RAI14 RAI2 RALA RALB RALBP1 RALBP1P1 RALGAPA1 RALGAPA1P1 RALGAPA2 RALGAPB RALGDS RALGPS1 RALGPS2 RALY RALYL
RAMAC RAMACL RAMP1 RAMP2 RAMP2-AS1 RAMP3 RAN RANBP1 RANBP10 RANBP17 RANBP2 RANBP3 RANBP3-DT RANBP3L RANBP6 RANBP9 RANGAP1 RANGRF RAP1A RAP1B RAP1GAP RAP1GAP2 RAP1GAP2-AS1 RAP1GDS1 RAP2A
RAP2B RAP2C RAP2C-AS1 RAP2CP1 RAPGEF1 RAPGEF2 RAPGEF3 RAPGEF4 RAPGEF4-AS1 RAPGEF5 RAPGEF6 RAPGEFL1 RAPH1 RAPSN RARA RARA-AS1 RARB RARG RARRES1 RARRES2 RARRES2P10 RARRES2P5 RARRES2P6 RARRES2P9 RARS1
RARS2 RASA1 RASA2 RASA2-IT1 RASA3 RASA4 RASA4B RASAL1 RASAL2 RASAL2-AS1 RASAL3 RASD1 RASD2 RASEF RASGEF1A RASGEF1B RASGEF1C RASGRF1 RASGRF2 RASGRP1 RASGRP2 RASGRP3 RASGRP4 RASIP1 RASL10A
RASL10B RASL11A RASL11B RASL12 RASSF1 RASSF1-AS1 RASSF10 RASSF2 RASSF3 RASSF3-AS1 RASSF4 RASSF5 RASSF6 RASSF7 RASSF8 RASSF8-AS1 RASSF9 RAVER1 RAVER2 RAX RAX2 RB1 RB1-DT RB1CC1 RBAK
RBAK-RBAKDN RBAKDN RBBP4 RBBP5 RBBP6 RBBP7 RBBP8 RBBP8-AS1 RBBP8NL RBBP9 RBCK1 RBFA RBFADN RBFOX1 RBFOX2 RBFOX3 RBIS RBKS RBL1 RBL2 RBM10 RBM11 RBM12 RBM12B RBM12B-DT
RBM14 RBM14-RBM4 RBM15 RBM15-AS1 RBM15B RBM17 RBM18 RBM19 RBM20 RBM22 RBM23 RBM24 RBM25 RBM26 RBM26-AS1 RBM27 RBM27-POU4F3 RBM28 RBM3 RBM33 RBM33-DT RBM34 RBM38 RBM39 RBM39P1
RBM4 RBM42 RBM43 RBM44 RBM45 RBM46 RBM46-AS1 RBM47 RBM47-AS1 RBM48 RBM4B RBM5 RBM6 RBM7 RBM8A RBMS1 RBMS2 RBMS3 RBMS3-AS2 RBMS3-AS3 RBMX RBMX2 RBMX2P1 RBMXL1 RBMXL2
RBMY2MP RBP1 RBP4 RBP5 RBP7 RBPJ RBPJL RBPMS RBPMS-AS1 RBPMS2 RBSN RBX1 RC3H1 RC3H1-DT RC3H2 RCAN1 RCAN2 RCAN2-DT RCAN3 RCBTB1 RCBTB2 RCC1 RCC1L RCC2 RCC2-AS1
RCC2P4 RCC2P5 RCC2P8 RCCD1 RCE1 RCHY1 RCL1 RCN1 RCN2 RCN3 RCOR1 RCOR2 RCOR3 RCSD1 RD3 RDH10 RDH10-AS1 RDH11 RDH12 RDH13 RDH14 RDH5 RDH8 RDM1 RDM1P5
RDUR RDX RDXP1 REC114 REC8 RECK RECQL RECQL4 RECQL5 REDIC1 REELD1 REEP1 REEP2 REEP3 REEP4 REEP5 REEP6 REG1B REG4 REL REL-DT RELA RELB RELCH RELL1
RELL2 RELN RELT REM1 REM2 REN RENBP REP15 REPIN1 REPIN1-AS1 REPS1 REPS2 RER1 RERE RERG RESF1 RESP18 REST RET RETN RETREG1 RETREG1-AS1 RETREG2 RETREG3 RETSAT
REV1 REV3L REX1BD REXO1 REXO2 REXO4 REXO5 RF02164 RFC1 RFC2 RFC3 RFC4 RFC5 RFESD RFFL RFK RFKP2 RFKP3 RFKP6 RFNG RFPL1 RFPL2 RFPL3 RFPL3S RFPL4AP3
RFT1 RFTN1 RFTN1P1 RFTN2 RFWD3 RFX1 RFX2 RFX2-AS1 RFX3 RFX4 RFX5 RFX5-AS1 RFX6 RFX7 RFX8 RFXANK RFXAP RGCC RGL1 RGL2 RGL3 RGL4 RGMA RGMB RGMB-AS1
RGN RGP1 RGPD3 RGPD4 RGPD4-DT RGPD8 RGR RGS1 RGS10 RGS11 RGS12 RGS14 RGS16 RGS17 RGS18 RGS19 RGS2 RGS20 RGS22 RGS3 RGS4 RGS5 RGS5-AS1 RGS6 RGS7
RGS7BP RGS8 RGS9 RGS9BP RHBDD1 RHBDD2 RHBDD3 RHBDF1 RHBDF2 RHBDL1 RHBDL2 RHBDL3 RHBG RHCE RHCG RHD RHEB RHEBL1 RHEBP3 RHEX RHNO1 RHO RHOA RHOB RHOBTB1
RHOBTB2 RHOBTB2-AS1 RHOBTB3 RHOC RHOD RHOF RHOG RHOH RHOJ RHOQ RHOT1 RHOT1P1 RHOT2 RHOU RHOV RHOXF1P1 RHOXF1P2 RHPN1 RHPN1-AS1 RHPN2 RIBC1 RIBC2 RIC1 RIC3 RIC3-DT
RIC8A RIC8B RICTOR RIDA RIF1 RIGI RIIAD1 RILP RILPL1 RILPL2 RIMBP2 RIMKLA RIMKLB RIMOC1 RIMS1 RIMS2 RIMS3 RIMS4 RIN1 RIN2 RIN3 RING1 RINL RINT1 RIOK1
RIOK2 RIOK3 RIOX1 RIOX2 RIPK1 RIPK2 RIPK3 RIPK4 RIPOR1 RIPOR2 RIPOR3 RIPOR3-AS1 RIPPLY2 RIPPLY3 RIT1 RITA1 RLBP1 RLF RLIG1 RLIM RLIMP1 RLIMP3 RLN3 RMC1 RMDN1
RMDN2 RMDN3 RMI1 RMI2 RMND1 RMND5A RMND5B RMP24 RMP24P1 RMP64 RMRP RMRPP5 RMST RN7SK RN7SKP10 RN7SKP103 RN7SKP11 RN7SKP113 RN7SKP114 RN7SKP115 RN7SKP116 RN7SKP123 RN7SKP13 RN7SKP130 RN7SKP134
RN7SKP143 RN7SKP15 RN7SKP151 RN7SKP152 RN7SKP155 RN7SKP157 RN7SKP158 RN7SKP16 RN7SKP168 RN7SKP17 RN7SKP175 RN7SKP181 RN7SKP182 RN7SKP185 RN7SKP190 RN7SKP192 RN7SKP193 RN7SKP194 RN7SKP195 RN7SKP206 RN7SKP207 RN7SKP21 RN7SKP210 RN7SKP212 RN7SKP22
RN7SKP223 RN7SKP226 RN7SKP233 RN7SKP244 RN7SKP248 RN7SKP250 RN7SKP252 RN7SKP26 RN7SKP262 RN7SKP275 RN7SKP276 RN7SKP281 RN7SKP283 RN7SKP287 RN7SKP292 RN7SKP297 RN7SKP30 RN7SKP38 RN7SKP46 RN7SKP54 RN7SKP55 RN7SKP7 RN7SKP80 RN7SKP82 RN7SKP85
RN7SKP89 RN7SKP91 RN7SKP92 RN7SKP97 RN7SL1 RN7SL105P RN7SL110P RN7SL113P RN7SL116P RN7SL120P RN7SL124P RN7SL125P RN7SL126P RN7SL12P RN7SL135P RN7SL140P RN7SL141P RN7SL144P RN7SL145P RN7SL14P RN7SL160P RN7SL165P RN7SL166P RN7SL167P RN7SL168P
RN7SL172P RN7SL174P RN7SL176P RN7SL181P RN7SL182P RN7SL187P RN7SL192P RN7SL19P RN7SL2 RN7SL202P RN7SL209P RN7SL211P RN7SL220P RN7SL230P RN7SL237P RN7SL23P RN7SL240P RN7SL241P RN7SL250P RN7SL251P RN7SL254P RN7SL260P RN7SL263P RN7SL266P RN7SL273P
RN7SL275P RN7SL284P RN7SL285P RN7SL288P RN7SL299P RN7SL3 RN7SL30P RN7SL321P RN7SL32P RN7SL330P RN7SL337P RN7SL33P RN7SL340P RN7SL342P RN7SL346P RN7SL353P RN7SL356P RN7SL357P RN7SL359P RN7SL363P RN7SL364P RN7SL36P RN7SL371P RN7SL378P RN7SL37P
RN7SL380P RN7SL381P RN7SL382P RN7SL383P RN7SL386P RN7SL388P RN7SL38P RN7SL392P RN7SL393P RN7SL394P RN7SL399P RN7SL401P RN7SL402P RN7SL408P RN7SL416P RN7SL418P RN7SL41P RN7SL429P RN7SL42P RN7SL431P RN7SL442P RN7SL443P RN7SL444P RN7SL446P RN7SL451P
RN7SL454P RN7SL45P RN7SL471P RN7SL472P RN7SL473P RN7SL474P RN7SL479P RN7SL494P RN7SL496P RN7SL498P RN7SL4P RN7SL508P RN7SL50P RN7SL518P RN7SL521P RN7SL525P RN7SL531P RN7SL542P RN7SL546P RN7SL553P RN7SL554P RN7SL555P RN7SL556P RN7SL559P RN7SL566P
RN7SL570P RN7SL575P RN7SL592P RN7SL600P RN7SL605P RN7SL606P RN7SL614P RN7SL615P RN7SL619P RN7SL622P RN7SL624P RN7SL629P RN7SL62P RN7SL635P RN7SL636P RN7SL63P RN7SL644P RN7SL646P RN7SL652P RN7SL653P RN7SL657P RN7SL659P RN7SL663P RN7SL664P RN7SL665P
RN7SL666P RN7SL670P RN7SL672P RN7SL684P RN7SL685P RN7SL688P RN7SL68P RN7SL691P RN7SL698P RN7SL704P RN7SL708P RN7SL718P RN7SL724P RN7SL731P RN7SL736P RN7SL741P RN7SL743P RN7SL750P RN7SL752P RN7SL760P RN7SL774P RN7SL776P RN7SL783P RN7SL784P RN7SL789P
RN7SL799P RN7SL802P RN7SL809P RN7SL812P RN7SL813P RN7SL820P RN7SL822P RN7SL824P RN7SL82P RN7SL832P RN7SL835P RN7SL838P RN7SL843P RN7SL850P RN7SL862P RN7SL865P RN7SL868P RN7SL88P RN7SL89P RN7SL91P RN7SL93P RN7SL97P RNA5-8SP2 RNA5-8SP5 RNA5S11
RNA5S12 RNA5S17 RNA5S6 RNA5SP101 RNA5SP106 RNA5SP109 RNA5SP110 RNA5SP111 RNA5SP115 RNA5SP118 RNA5SP119 RNA5SP122 RNA5SP128 RNA5SP131 RNA5SP132 RNA5SP146 RNA5SP148 RNA5SP150 RNA5SP152 RNA5SP155 RNA5SP158 RNA5SP174 RNA5SP175 RNA5SP176 RNA5SP18
RNA5SP180 RNA5SP184 RNA5SP185 RNA5SP189 RNA5SP19 RNA5SP190 RNA5SP199 RNA5SP201 RNA5SP202 RNA5SP203 RNA5SP206 RNA5SP207 RNA5SP208 RNA5SP21 RNA5SP212 RNA5SP215 RNA5SP22 RNA5SP221 RNA5SP222 RNA5SP235 RNA5SP237 RNA5SP242 RNA5SP243 RNA5SP244 RNA5SP245
RNA5SP252 RNA5SP257 RNA5SP273 RNA5SP274 RNA5SP277 RNA5SP280 RNA5SP283 RNA5SP284 RNA5SP290 RNA5SP292 RNA5SP293 RNA5SP298 RNA5SP304 RNA5SP319 RNA5SP322 RNA5SP325 RNA5SP334 RNA5SP335 RNA5SP344 RNA5SP347 RNA5SP357 RNA5SP358 RNA5SP359 RNA5SP361 RNA5SP371
RNA5SP377 RNA5SP378 RNA5SP379 RNA5SP388 RNA5SP39 RNA5SP390 RNA5SP395 RNA5SP40 RNA5SP400 RNA5SP408 RNA5SP409 RNA5SP41 RNA5SP414 RNA5SP415 RNA5SP416 RNA5SP417 RNA5SP425 RNA5SP43 RNA5SP430 RNA5SP432 RNA5SP434 RNA5SP435 RNA5SP44 RNA5SP440 RNA5SP442
RNA5SP446 RNA5SP448 RNA5SP45 RNA5SP452 RNA5SP453 RNA5SP456 RNA5SP463 RNA5SP471 RNA5SP474 RNA5SP478 RNA5SP479 RNA5SP48 RNA5SP481 RNA5SP482 RNA5SP483 RNA5SP486 RNA5SP488 RNA5SP490 RNA5SP492 RNA5SP493 RNA5SP496 RNA5SP498 RNA5SP507 RNA5SP512 RNA5SP528
RNA5SP530 RNA5SP531 RNA5SP532 RNA5SP535 RNA5SP55 RNA5SP60 RNA5SP66 RNA5SP70 RNA5SP72 RNA5SP74 RNA5SP75 RNA5SP77 RNA5SP79 RNA5SP84 RNA5SP85 RNA5SP86 RNA5SP88 RNA5SP89 RNA5SP90 RNA5SP96 RNASE1 RNASE11 RNASE11-AS1 RNASE12 RNASE2

Factor: ERG (ETS transcription factor ERG)
